# Sirolimus

Organism: Homo sapiens
Source: DSigDB
Evidence: ChEMBL activity

Targets (1):
- MTOR (mechanistic target of rapamycin kinase)
